# Bacterial Vaginosis

Organism: Homo sapiens
Source: Harmonizome dataset DisGeNET Gene-Disease Associations
Set type: disease
Association: gene-disease associations curated from genetic association studies
Measurement: genetic association by data aggregation from genome-wide association and other genetic association studies

A vaginitis that is characterized by a grayish vaginal discharge usually of foul odor and the presence of Gardnerella vaginalis. (Human Disease Ontology, DOID_3385)

Genes (71):
- AGRP (agouti related neuropeptide)
- ARTN (artemin)
- CAMP (cathelicidin antimicrobial peptide)
- CCL2 (C-C motif chemokine ligand 2)
- CLSTN1 (calsyntenin 1)
- CRH (corticotropin releasing hormone)
- CRHR1 (corticotropin releasing hormone receptor 1)
- CRP (C-reactive protein)
- CST1 (cystatin SN)
- CST2 (cystatin SA)
- CST3 (cystatin C)
- CST4 (cystatin S)
- CTNS (cystinosin, lysosomal cystine transporter)
- CXCL10 (C-X-C motif chemokine ligand 10)
- CXCL8 (C-X-C motif chemokine ligand 8)
- DCTN4 (dynactin subunit 4)
- DEFA1 (defensin alpha 1)
- DEFA3 (defensin alpha 3)
- DEFA5 (defensin alpha 5)
- DEFB103A (defensin beta 103A)
- DEFB103B (defensin beta 103B)
- DEFB4A (defensin beta 4A)
- ELANE (elastase, neutrophil expressed)
- FLT1 (fms related receptor tyrosine kinase 1)
- FN1 (fibronectin 1)
- GLA (galactosidase alpha)
- GTF2H1 (general transcription factor IIH subunit 1)
- HCN1 (hyperpolarization activated cyclic nucleotide gated potassium channel 1)
- HM13 (histocompatibility minor 13)
- HSPD1 (heat shock protein family D (Hsp60) member 1)
- IL10 (interleukin 10)
- IL13 (interleukin 13)
- IL1A (interleukin 1 alpha)
- IL1B (interleukin 1 beta)
- IL1RN (interleukin 1 receptor antagonist)
- IL36G (interleukin 36 gamma)
- IL4 (interleukin 4)
- IL6 (interleukin 6)
- IL7 (interleukin 7)
- ITGA2B (integrin subunit alpha 2b)
- ITGAX (integrin subunit alpha X)
- IVD (isovaleryl-CoA dehydrogenase)
- KHDRBS1 (KH RNA binding domain containing, signal transduction associated 1)
- KLK3 (kallikrein related peptidase 3)
- LINC02210-CRHR1 (LINC02210-CRHR1 readthrough)
- LOC105371045
- LYZ (lysozyme)
- MAX (MYC associated transcriptional regulator X)
- MBL2 (mannose binding lectin 2)
- MMP8 (matrix metallopeptidase 8)
- MPO (myeloperoxidase)
- MTA2 (metastasis associated 1 family member 2)
- MTHFR (methylenetetrahydrofolate reductase)
- MYD88 (MYD88 innate immune signal transduction adaptor)
- NODAL (nodal growth differentiation factor)
- NUP62 (nucleoporin 62)
- PI3 (peptidase inhibitor 3)
- PRF1 (perforin 1)
- RPTN (repetin)
- SIGIRR (single Ig and TIR domain containing)
- SLC25A3 (solute carrier family 25 member 3)
- SLPI (secretory leukocyte peptidase inhibitor)
- SQSTM1 (sequestosome 1)
- SULT2A1 (sulfotransferase family 2A member 1)
- TIRAP (TIR domain containing adaptor protein)
- TLR2 (toll like receptor 2)
- TLR4 (toll like receptor 4)
- TLR7 (toll like receptor 7)
- TLR9 (toll like receptor 9)
- TNF (tumor necrosis factor)
- ZAP70 (zeta chain of T cell receptor associated protein kinase 70)

Link: https://www.disgenet.org/browser/0/1/0/C0085166
